Arp2/3 complex-mediated actin nucleation
Caenorhabditis elegans, Gene Ontology annotations

The actin nucleation process in which actin monomers combine to form a new branch on the side of an existing actin filament; mediated by the Arp2/3 protein complex and its interaction with other proteins.

Identifier: GO:0034314
Synonyms: actin filament branch nucleation; branched actin filament nucleation
Parent terms: is a actin nucleation
Aspect: biological process
Evidence codes: IBA biological aspect of ancestor; IEA electronic annotation; IMP mutant phenotype

Genes annotated directly (3):
- arx-1 (Actin-related protein 3): involved in, IMP PMID:12640035; IBA
- arx-2 (Actin-related protein 2): involved in, IMP PMID:12640035; IBA
- arx-7 (Actin-related protein 2/3 complex subunit 5): involved in, IMP PMID:12640035; IEA; IBA

Genes annotated directly: involved in, IEA; IBA (6):
- arx-3 (Actin-related protein 2/3 complex subunit)
- arx-4 (putative actin-related protein 2/3 complex subunit 2)
- arx-5 (putative actin-related protein 2/3 complex subunit 3)
- arx-6 (putative actin-related protein 2/3 complex subunit 4)
- C46H11.3 (putative actin-related protein 2/3 complex subunit 5)
- ddl-2 (WASH complex subunit homolog 1)
